Organism: Canis lupus familiaris
Source: Gene Ontology annotations
Aspect: biological process
Evidence codes: IBA biological aspect of ancestor; IEA electronic annotation

Genes annotated directly: involved in, IEA (8):
- PSAP (prosaposin)
- VPS51 (VPS51 subunit of GARP complex)
- IGF2R (insulin like growth factor 2 receptor)
- HGSNAT (heparan-alpha-glucosaminide N-acetyltransferase)
- NEDD4 (NEDD4 E3 ubiquitin protein ligase)
- VPS53 (VPS53 subunit of GARP complex)
- ATP13A2 (ATPase cation transporting 13A2)
- AP3D1 (adaptor related protein complex 3 subunit delta 1)

Genes annotated directly: involved in, IBA; IEA (4):
- TMEM106B (transmembrane protein 106B)
- STBD1 (starch binding domain 1)
- VPS52 (VPS52 subunit of GARP complex)
- A0A8I3MYL0

Further genes annotated to more specific terms (79):
- ARL8A (ARF like GTPase 8A)
- CHMP3 (charged multivesicular body protein 3)
- RUFY4 (RUN and FYVE domain containing 4)
- LAMP2
- CACNG7 (calcium voltage-gated channel auxiliary subunit gamma 7)
- CACNG5 (calcium voltage-gated channel auxiliary subunit gamma 5)
- SNX32 (sorting nexin 32)
- VCP (valosin containing protein)
- ZFYVE16 (zinc finger FYVE-type containing 16)
- PLEKHF1 (pleckstrin homology and FYVE domain containing 1)
- SORT1 (sortilin 1)
- RAB29 (RAB29, member RAS oncogene family)
- VPS4A (vacuolar protein sorting 4 homolog A)
- CHMP1A (charged multivesicular body protein 1A)
- VPS16 (VPS16 core subunit of CORVET and HOPS complexes)
- MVB12A (multivesicular body subunit 12A)
- RILP
- AP4M1 (adaptor related protein complex 4 subunit mu 1)
- GNPTAB (N-acetylglucosamine-1-phosphate transferase subunits alpha and beta)
- A0A8I3S1W0
- PRKN (parkin RBR E3 ubiquitin protein ligase)
- GAK (cyclin G associated kinase)
- MGRN1 (mahogunin ring finger 1)
- SLC30A3 (solute carrier family 30 member 3)
- SLC17A9 (solute carrier family 17 member 9)
- C9orf72 (C9orf72-SMCR8 complex subunit)
- CHMP2A (charged multivesicular body protein 2A)
- VPS33A (VPS33A core subunit of CORVET and HOPS complexes)
- FHIP1B (FHF complex subunit HOOK interacting protein 1B)
- TPCN2 (two pore segment channel 2)
- RHOB (ras homolog family member B)
- ARL8B (ADP ribosylation factor like GTPase 8B)
- PLEKHF2 (pleckstrin homology and FYVE domain containing 2)
- RAB38 (RAB38, member RAS oncogene family)
- LYST
- GGA3 (golgi associated, gamma adaptin ear containing, ARF binding protein 3)
- CHMP4A (charged multivesicular body protein 4A)
- SCARB2 (scavenger receptor class B member 2)
- ANKFY1 (ankyrin repeat and FYVE domain containing 1)
- DCTN1 (dynactin subunit 1)
- CACNG2 (calcium voltage-gated channel auxiliary subunit gamma 2)
- CLN3
- NPC1 (NPC intracellular cholesterol transporter 1)
- CHMP4C (charged multivesicular body protein 4C)
- CLU (clusterin)
- DTX3L (deltex E3 ubiquitin ligase 3L)
- TGFBRAP1 (transforming growth factor beta receptor associated protein 1)
- HGS (hepatocyte growth factor-regulated tyrosine kinase substrate)
- CHMP7 (charged multivesicular body protein 7)
- TSG101 (tumor susceptibility 101)
- RAB32 (RAB32, member RAS oncogene family)
- M6PR (mannose-6-phosphate receptor, cation dependent)
- HOOK3 (hook microtubule tethering protein 3)
- HOOK1 (hook microtubule tethering protein 1)
- EHD3 (EH domain containing 3)
- VAMP7 (vesicle associated membrane protein 7)
- PINK1 (PTEN induced kinase 1)
- TRAK1 (trafficking kinesin protein 1)
- CCDC91 (coiled-coil domain containing 91)
- PXK (PX domain containing serine/threonine kinase like)
- HOOK2 (hook microtubule tethering protein 2)
- RAB7B (RAB7B, member RAS oncogene family)
- CACNG3 (calcium voltage-gated channel auxiliary subunit gamma 3)
- CHMP2B (charged multivesicular body protein 2B)
- SLC45A1 (solute carrier family 45 member 1)
- SNX16 (sorting nexin 16)
- LAMP1
- EPG5 (ectopic P-granules 5 autophagy tethering factor)
- AKTIP (AKT interacting protein)
- RAB7A (RAB7A, member RAS oncogene family)
- SNAPIN (SNAP associated protein)
- OSBPL1A (oxysterol binding protein like 1A)
- VPS35 (VPS35 retromer complex component)
- RAB12 (RAB12, member RAS oncogene family)
- VPS18 (VPS18 core subunit of CORVET and HOPS complexes)
- VPS54 (VPS54 subunit of GARP complex)
- SORL1 (sortilin related receptor 1)
- CACNG4 (calcium voltage-gated channel auxiliary subunit gamma 4)
- CACNG8 (calcium voltage-gated channel auxiliary subunit gamma 8)

GO term: lysosomal transport
The directed movement of substances into, out of or within a lysosome.
Identifier: GO:0007041
Parent terms: is a vacuolar transport
Child terms with annotated genes: protein targeting to lysosome (16); endosome to lysosome transport (45); lysosome to ER cholesterol transport (4); Golgi to lysosome transport (8); mitochondrion to lysosome vesicle-mediated transport (3); zinc ion import into lysosome (1); purine nucleotide import into lysosome (1); transmembrane transport from lysosomal lumen to cytosol (1); late endosome to lysosome transport (11)
